Organism: Drosophila melanogaster
Source: Gene Ontology annotations
Aspect: molecular function
Evidence codes: IPI physical interaction

Genes annotated directly (1):
- e(y)2 (enhancer of yellow 2): enables, IPI with su(Hw) PMID:17643381

GO term: C2H2 zinc finger domain binding
Binding to a C2H2-type zinc finger domain of a protein. The C2H2 zinc finger is the classical zinc finger domain, in which two conserved cysteines and histidines co-ordinate a zinc ion.
Identifier: GO:0070742
Parent terms: is a protein domain specific binding
